# MED19

Organism: Homo sapiens
Source: Harmonizome dataset Pathway Commons Protein-Protein Interactions
Set type: interacting protein
Association: protein-protein associations from low-throughput or high-throughput protein-protein interaction data
Measurement: association by data aggregation

mediator complex subunit 19. MED19 is a component of the Mediator complex, which is a coactivator for DNA-binding factors that activate transcription via RNA polymerase II (Sato et al., 2003 [PubMed 12584197]).[supplied by OMIM, Oct 2008] (NCBI Entrez Gene Database, 219541)

Genes (157):
DDX21, GPN3, TAF2, ACIN1, CDK19, TMLHE, TRMT112, MED26, CCNT2, HSPA9, DDX39B, DCK, BAG2, ELL2, ELL, TAF4B, RANGAP1, EEF1A1, RECQL5, EAF2, MED7, DDX31, MED25, MED30, ZCCHC10,
DICER1, ANAPC5, DNAJA1, CDK11B, NOL8, TMPO, ZBTB9, SRSF3, HAUS7, CHD9, EXOC4, CDC23, APP, MED16, RBM39, MED20, SMC4, U2SURP, RSL1D1, TTN, POLR2F, AFF4, CCT4, MED4, DDX50,
MED18, IPO4, HSPD1, POLR2I, DIMT1, LUC7L3, CCNT1, DNALI1, NFKBIA, PNN, NONO, MED8, NPM1, POLR2H, UBTF, ANAPC1, SMN2, POLR2L, MED9, DDX3X, MED23, ANAPC2, NOP56, MED24, AIFM1,
CCAR1, RPAP2, KPNA2, AHCTF1, DNM2, DCD, UBR5, HDAC6, ZNF281, NUMA1, TAF5, DHRS7B, POLR2C, HSPA1L, CDK9, POLR2J, TAF6, UBB, MED6, TARDBP, CMSS1, EAF1, MED27, POLR2A, NOC4L,
DDX52, MSH6, TAF10, MED12, CCT3, NOP58, POLR2B, POLR2K, KANSL3, P4HB, MED29, MED15, POLR2D, DDB1, PPIG, HNRNPM, P3H1, LMNA, MED17, MED21, TAF7, MED13L, DDX20, ZC3H13, FBXW7,
MYBBP1A, TAF15, MED1, MED22, CDK8, NOLC1, RADIL, HCFC1, KPNA4, MED28, PRP4K, RNPS1, PRPF19, TAF1, TCOF1, EIF4A1, MED11, CCNC, MED10, POLR2E, SNRPD1, AFF1, PTBP1, GCN1, MED13,
MED31, FBL, MSX1, RUVBL1, POLR2G, MED14, TAF4

Link: http://www.ncbi.nlm.nih.gov/gene/219541
